Endothelial progenitor cell, Breast, Metaplastic breast carcinoma 
Homo sapiens, CellMarker 2.0

Cell Ontology: CL:0002619
Papers: Quantitative proteomic landscape of metaplastic breast carcinoma pathological subtypes and their relationship to triple-negative tumors. Nature communications 2020 (PMID 32265444)
Tissue: Breast
Condition: Metaplastic breast carcinoma 

Marker genes (1):
- CD36 (CD36 molecule (CD36 blood group)): experiment (PMID 32265444)
